Set: Acute Infective Polyneuritis
Species: Homo sapiens
Database: Harmonizome dataset DisGeNET Gene-Disease Associations
Link: https://www.disgenet.org/browser/0/1/0/C3542501
Set type: disease
Association: gene-disease associations curated from genetic association studies
Measurement: genetic association by data aggregation from genome-wide association and other genetic association studies

Genes (7):
IFNG PMP22 MOG CXCL2 CXCR2 VIP HNRNPA1
